Organism: Drosophila melanogaster
Source: Alliance of Genome Resources curated wild-type expression

Genes expressed here (5):
- ey (eyeless): (adult stage, in situ reporter) PMID:18395827
- Mef2 (Myocyte enhancer factor 2): (adult stage, in situ reporter) PMID:18395827; (adult stage, in situ reporter) PMID:19140035
- neur (neuralized): (adult stage, in situ reporter) PMID:18395827
- scb (scab): (adult stage, in situ reporter) PMID:18395827
- Tab2 (TAK1-associated binding protein 2): (adult stage, in situ reporter) PMID:19140035; (adult stage, in situ reporter) PMID:18395827

Structure: mushroom body alpha lobe posterior layer
Posterior-most layer of the mushroom body alpha lobe.
Identifier: FBbt:00100256
Synonyms: alpha accessory calyx layer; alpha-p; alphap; mushroom body alpha lobe posterior stratum
Parent terms: is a mushroom body alpha lobe layer
